# RP3-455J7.3

Organism: Homo sapiens
Source: miEAA, NPInter mature

microRNAs (6):
- hsa-miR-34a-3p
- hsa-miR-31-5p
- hsa-miR-34c-5p
- hsa-miR-449a
- hsa-miR-449b-3p
- hsa-miR-342-3p
